Relations of Homo sapiens LAMC1 in curated interaction databases, through Pathway Commons

LAMC1 interacts with ABRAXAS1 (IntAct/BioGRID) [PMID 26186194, 28514442, 33961781]; ABRAXAS2 (IntAct/BioGRID) [PMID 26186194, 28514442, 33961781]; ANGPT4 (BioGRID) [PMID 33961781]; ANTXR2 (BioGRID) [PMID 11683410]; APP (BioGRID) [PMID 21244100, 21832049]; ATF7IP (BIND/IntAct/HPRD) [PMID 15231748]; C15orf48 (BioGRID) [PMID 27499296]; CALR3 (BioGRID) [PMID 34079125]; CALU (BioGRID) [PMID 34079125]; CAMKV (IntAct/BioGRID) [PMID 32707033]; CANX (BioGRID) [PMID 35271311]; CARTPT (BioGRID) [PMID 33961781]; CCDC8 (BioGRID) [PMID 24711643]; CCL3 (BioGRID) [PMID 33961781]; CCT3 (BioGRID) [PMID 31536960]; CCT7 (BioGRID) [PMID 31536960]; CD2AP (BioGRID) [PMID 35831314]; CD48 (BioGRID) [PMID 33961781]; CENPU (IntAct/BioGRID) [PMID 21900206]; CFC1 (BioGRID) [PMID 33961781]; CGA (BioGRID) [PMID 33961781]; CLEC11A (IntAct/BioGRID) [PMID 26186194, 28514442, 33961781]; CLEC14A (BioGRID) [PMID 23979707]; CRP (BioGRID) [PMID 33961781]; CTSL (BioGRID) [PMID 34709727].
LAMC1 interacts with CUL3 (BioGRID) [PMID 35563538]; CUL4A (BioGRID) [PMID 32235678]; DHX15 (BioGRID) [PMID 35831314]; DISC1 (BioGRID) [PMID 33961781]; DNAJB11 (BioGRID) [PMID 33957083]; DNAJC10 (BioGRID) [PMID 33957083]; DNAJC3 (BioGRID) [PMID 33957083]; ELAVL1 (BioGRID) [PMID 19322201]; ESR2 (BioGRID) [PMID 29509190]; FAM9C (BioGRID) [PMID 33961781]; FBXO2 (BioGRID) [PMID 33961781]; FBXO6 (IntAct/BioGRID) [PMID 22268729, 30833792, 33961781]; GGH (BioGRID) [PMID 33961781]; GPIHBP1 (BioGRID) [PMID 33961781]; HECW2 (BioGRID) [PMID 24163370]; HSPA1A (BioGRID) [PMID 32687490]; HSPA1B (BioGRID) [PMID 32687490]; HSPA5 (BioGRID) [PMID 33957083]; HSPA7 (BioGRID) [PMID 32687490]; HSPA8 (BioGRID) [PMID 32687490]; IFT20 (BioGRID) [PMID 29615496]; IL5RA (BioGRID) [PMID 33961781]; INSIG1 (BioGRID) [PMID 32322062]; ITGA6 (HPRD) [PMID 7721947, 10671376, 11733063]; ITGB4 (BioGRID/HPRD) [PMID 7721947, 10671376, 11733063, 35831314].
LAMC1 interacts with KEAP1 (BioGRID) [PMID 31169361]; KIF14 (BioGRID) [PMID 31586073]; L1TD1 (IntAct) [PMID 25702638]; LAMA1 (HPRD) [PMID 7698745, 9647658, 10964500]; LAMA5 (IntAct/BioGRID/HPRD) [PMID 10671376, 11133776, 25241761, 26344197]; LAMB1 (BioGRID/HPRD) [PMID 9647658, 10671376, 10964500, 17517882, 35831314]; LAMB2 (HPRD) [PMID 7698745, 10671376]; LGALS3 (BioGRID) [PMID 24755837, 33961781]; LGALS9 (BioGRID) [PMID 33961781]; LGR4 (BioGRID) [PMID 24639526]; LIPK (BioGRID) [PMID 33961781]; LRRC31 (BioGRID) [PMID 33005030]; LRRC59 (BioGRID) [PMID 34079125]; LY86 (BioGRID) [PMID 33961781]; LYRM7 (BioGRID) [PMID 35831314]; LYZL1 (BioGRID) [PMID 33961781]; MANEA (BioGRID) [PMID 33961781]; MAP1LC3B (BioGRID) [PMID 29149599]; MAT2B (BioGRID) [PMID 35831314]; NCR3 (BioGRID) [PMID 33961781]; NELL1 (BioGRID) [PMID 33961781]; NID1 (BioGRID/HPRD) [PMID 9647658, 9733643]; NID2 (BioGRID/HPRD) [PMID 9733643, 33961781]; NR3C1 (BioGRID) [PMID 31182584]; NTF3 (BioGRID) [PMID 33961781].
LAMC1 interacts with NUDCD1 (IntAct) [PMID 29021621]; OPA3 (BioGRID) [PMID 27499296]; PDIA3 (IntAct/BioGRID) [PMID 17170699]; PDIA4 (BioGRID) [PMID 34079125]; PHKG2 (IntAct/BioGRID) [PMID 26496610]; PI15 (BioGRID) [PMID 33961781]; PNLIP (IntAct/BioGRID) [PMID 28514442, 33961781]; PRG2 (BioGRID) [PMID 33961781]; PRNP (BioGRID) [PMID 36543142]; PSMC5 (BioGRID) [PMID 15604093, 33961781]; PSMD5 (BioGRID) [PMID 26344197]; PTPRF (HPRD) [PMID 9647658]; PTPRO (BioGRID) [PMID 28675297]; PYHIN1 (IntAct/BioGRID) [PMID 25665578, 28077445]; RAF1 (BioGRID) [PMID 36244648]; RNF4 (BioGRID) [PMID 29180619]; RPN2 (BioGRID) [PMID 36168628]; SDF2L1 (BioGRID) [PMID 33961781]; SEC61B (BioGRID) [PMID 34079125]; SKP1 (BioGRID) [PMID 33961781]; SLURP1 (BioGRID) [PMID 33961781]; SMARCA2 (IntAct/BioGRID) [PMID 21653829]; SNAPIN (IntAct/BioGRID/HPRD) [PMID 16169070, 23414517]; SNX2 (IntAct/BioGRID) [PMID 21988832]; SRPK1 (IntAct/BioGRID) [PMID 23602568].
LAMC1 interacts with SYNE3 (BioGRID) [PMID 34079125]; TAFA4 (BioGRID) [PMID 33961781]; TANK (BioGRID) [PMID 21988832]; TGFB1 (IntAct/BioGRID) [PMID 26186194, 28514442, 33961781]; TGOLN2 (BioGRID) [PMID 35696571]; TMEM106B (BioGRID) [PMID 33545068]; TMPRSS2 (BioGRID) [PMID 34709727]; TRIM67 (BioGRID) [PMID 36215168]; TSG101 (BioGRID) [PMID 35271311]; TSHR (BioGRID) [PMID 33961781]; TUBG1 (BioGRID) [PMID 23443559]; TXLNB (IntAct/BioGRID) [PMID 28514442, 33961781]; UBC (BioGRID) [PMID 28190767]; UBQLN2 (BioGRID) [PMID 33277362]; VAPA (BioGRID) [PMID 34079125]; VIRMA (BioGRID) [PMID 29507755]; WASHC3 (IntAct/BioGRID/HPRD) [PMID 16169070]; WDR25 (BioGRID) [PMID 33961781]; WDR76 (BioGRID) [PMID 31353912]; WEE2-AS1 (BioGRID) [PMID 36168628]; WNT3A (BioGRID) [PMID 33961781]; YWHAZ (IntAct/BioGRID) [PMID 36931259]; ZRANB1 (BioGRID) [PMID 35944360].
LAMC1 is in a complex with ITGA6 (CORUM) [PMID 10671376]; ITGB4 (CORUM) [PMID 10671376]; LAMA1 (IntAct) [PMID 14681455, 17453709]; LAMA2 (IntAct) [PMID 14681455, 17453709]; LAMA3 (IntAct) [PMID 14681455, 17453709]; LAMA4 (IntAct) [PMID 14681455, 17453709]; LAMA5 (IntAct/CORUM) [PMID 10671376, 14681455, 17453709]; LAMB1 (IntAct/CORUM) [PMID 10671376, 14681455, 17453709]; LAMB2 (IntAct/CORUM) [PMID 10671376, 14681455, 17453709].